GO term: muscle system process
Species: Sus scrofa
Database: Gene Ontology annotations
Description: An organ system process carried out at the level of a muscle. Muscle tissue is composed of contractile cells or fibers.
Identifier: GO:0003012
Parent terms: is a system process
Child terms with annotated genes: muscle contraction (89); muscle hypertrophy (4); muscle adaptation (6); relaxation of muscle (12)
Aspect: biological process
Evidence codes: IEA electronic annotation

Genes annotated directly: involved in, IEA (4):
ATP2A2, LOC100736765, MYH15, TRIM72

Further genes annotated to more specific terms (106):
GLRA1, ATP2B4, KCNH2, P2RX4, ATP1B1, ANK2, TPM3, EDNRA, RGS2, PKP2, LMOD2, MYH2, MYOZ3, MYH4, EDN3, SULF1, TNNT1, CHRNB1, SCN3B, ROCK2, MYLK2, TPM2, EDN2, CTF1, ALDOA,
KBTBD13, CLCN1, HTR7, CACNA2D1, GATM, LMOD1, INS, FRMD4B, RYR2, KCNQ1, KCNJ8, SOD1, MYH1, TMOD4, TPM4, SULF2, CHRNA1, KCNE2, SCN4B, KLF15, SCN1B, MYH13, TNNC1, HTR1D, CHRNG,
KCND2, EDN1, JSRP1, KCNJ2, CASQ2, MYLK, GRK2, RYR3, CSRP3, MYL9, MYH8, PVALEF, KCNE4, TNNI3, TNNT3, MYL3, P2RY1, SCN2B, TMOD1, SCN11A, BDKRB2, BDKRB1, TPCN2, TPM1, STAC,
ACTN3, TRPV4, MYH3, NEUROG1, TNNT2, KCNJ5, CALD1, CACNA1C, KCNMA1, EDNRB, STAC3, CDK5RAP1, LOC100512810, HTR2B, TIFAB, GAA, TMOD2, CFLAR, RYR1, MYH7, MYL4, KCNE5, PGR, KCNE1, VPS54,
CHRND, MYOG, MYL6, CACNA1S, TNNC2, MB
